Organism: Homo sapiens
Source: ChEA3, Enrichr query co-occurrence library
Content: the 300 genes that most often appear with the factor in gene lists submitted for enrichment analysis

Co-occurring genes (299):
EGR1, BHLHE40, NCOA3, DDIT4, ARRDC3, ID3, TP53INP1, PDPK1, TXNIP, HOOK2, CCNG2, SLC38A2, LRIG1, SERPINB8, COLEC11, ZNF91, PXDN, PRKCSH, CHD6, DUSP12, SOX4, ID2, CTDSP2, ZBED5, ATF3,
JUN, ARID5B, NREP, ZNF823, JUNB, KDM5B, KLHL24, CELSR1, CDKN1A, SGK1, AURKB, MLF2, RHOB, VSIG2, EFNA2, GNPDA1, FOS, GDF15, TRAF3, RGS2, BTG2, TSC22D3, WSB1, ATOSA, YPEL2,
ZNF608, STAT1, FEM1C, ZNF14, DUSP6, BCL6, KRCC1, DPYSL2, MYC, HHAT, KLF6, MARCKSL1, ADNP, NCOA7, IFIT3, HOOK1, CITED2, NFKBIA, ID1, ZNF260, LCOR, HMGCS1, MELTF, RND3, PDK4,
ZFP36L1, CIRBP, CADPS2, YPEL5, PKN1, PHLDA1, IRF2BP2, INSIG1, CXCR4, GADD45A, CCN2, THBS1, TOB1, ZNF12, CREBRF, ITM2C, LDLR, OSER1, IER3, DPYSL3, SMIM29, ZNF160, PFKFB3, DDIT3, ZFP90,
MYLIP, GATD3, PTP4A3, TSC22D1, OXR1, ZNF606, GADD45B, SLC40A1, ASNS, POLR1B, PRNP, CEBPB, IFRD1, MAP3K1, H1-0, DUSP5, NUAK1, ZNF189, NFIL3, ZNF700, ABCA1, HBP1, FOXO3, FOSL2, MXD1,
IRS1, NFIB, RHOBTB3, BACH2, SLC2A3, SOCS2, ETS1, CSRNP1, B3GNT2, CSRNP2, PRAG1, NRP1, SQSTM1, PLK2, TUBA1A, CEBPD, ARRDC4, POLR1G, IRS2, HMGCR, SLC12A2, ZNF217, EPRS1, DDOST, DDX60,
VAV3, CPEB4, SRCAP, ZNF302, HSPB1, KDM3A, SLC7A5, PCDHB16, XBP1P1, CYP1B1, ZNF184, ZNF281, BCL3, ZBTB34, ICAM1, MYH10, ZKSCAN1, TIPARP, ZFP36, ADM, MKNK2, APPBP2, AHR, ZFP36L2, GBP2,
GADD45G, RFX3, IFIT2, FHIP2A, ZNF84, IGFBP3, LONP1, MIB1, SESN2, CDKN1B, MSMO1, FBXO32, NDRG1, PIGU, TRIM13, ZNF441, SLC38A1, BMPR2, CHAC1, ZFP1, SESN1, SLC22A5, PTGS2, CTTNBP2NL, RAB30,
CHD9, PGF, NFKBIZ, ZNF791, DDR2, HECA, TRIB3, RECK, CD36, IDI1, SOCS3, RIN2, ZSCAN2, CKS2, SATB1, SMAD7, CXXC5, TSPAN13, SENP7, ADD3, PMEPA1, FLNB, BAZ2B, RESF1, ZNF136,
FZD9, TIA1, DNAJB1, RFX7, AP1S2, MAP3K8, FOXN2, NIBAN1, B2M, CUX1, SAMD9L, TBC1D9, CDK19, DYRK2, DAAM1, PDE4D, LGALS1, GASK1B, MCL1, HMGB2, HMOX1, IER2, VEZF1, F2R, TGIF1,
ZNF564, ZNF443, PPP1R15A, THNSL1, CXXC1, ZNF25, ZFHX3, IRF1, SOX9, LGALS3BP, NR1D2, BRWD1, UGCG, IGF1R, EFNB2, SORBS2, BCL11A, ZNF616, UBE2L6, CHD7, PIK3R3, IP6K2, BTG1, PPM1D, RETREG1,
NRIP1, BAMBI, PGAP1, ATP1B1, CPA4, SIRT1, ZFP62, STC2, CLK4, KLHL28, JMY, ZSWIM6, TCF7L2, OGA, ZNF146, NR4A1, FAM117B, STK39, ZBTB10, IFITM3, ARRDC2, ANKRD46, ABCG1, CDC42EP3

Transcription factor: ZNF627 (zinc finger protein 627)
